GO term: phosphatidylethanolamine catabolic process
Species: Homo sapiens
Database: Gene Ontology annotations
Description: The chemical reactions and pathways resulting in the breakdown of phosphatidylethanolamine, any of a class of glycerophospholipids in which a phosphatidyl group is esterified to the hydroxyl group of ethanolamine.
Identifier: GO:0046338
Synonyms: phosphatidylethanolamine breakdown; phosphatidylethanolamine catabolism; phosphatidylethanolamine degradation
Parent terms: is a phosphatidylethanolamine metabolic process; is a glycerophospholipid catabolic process
Aspect: biological process
Evidence codes: IDA direct assay; IEA electronic annotation; ISS sequence or structural similarity

Genes annotated directly (4):
- PNPLA8 (patatin like domain 8, phospholipase A2): involved in, IDA PMID:15695510
- PLA2G15 (phospholipase A2 group XV): involved in, ISS; IEA
- PLA2G6 (phospholipase A2 group VI): involved in, ISS
- PLB1 (phospholipase B1): involved in, IEA
